# hepatic venoocclusive disease with immunodeficiency

Organism: Homo sapiens
Source: DISEASES (Jensen lab), knowledge channel; confidence from 1 to 5

A syndrome characterized by severe hypogammaglobulinemia, combined T and B cell immunodeficiency, absent lymph node germinal centers, absent tissue plasma cells, hepatic vascular occlusion, and fibrosis that has material basis in homozygous or compound heterozygous mutation in the SP110 gene on chromosome 2q37.1.

Genes annotated directly (1):
- SP110 (SP110 nuclear body protein): confidence 5, MedlinePlus

Identifier: DOID:0112254
Synonyms: Familial Veno-Occlusive Disease with Immunodeficiency; hepatic veno-occlusive disease-immunodeficiency syndrome; Hepatic Veno-Occlusive Disease with Immunodeficiency; Veno-Occlusive Disease and Immunodeficiency Syndrome; VODI
Parent terms: is a autosomal recessive disease; is a hepatic veno-occlusive disease; is a primary immunodeficiency disease
